Life stage: 376 min post first-cleavage Ce
Species: Caenorhabditis elegans
Database: WormBase development annotations
Description: The time period encompassing the 376th minute post first cleavage at 20 Centigrade with respect to Sulston's lineage tree.
Identifier: WBls:0000487
Parent terms: is a occurrent; is a C. elegans life stage occurring during bean embryo; part of bean embryo Ce

Genes expressed at this stage: WBPaper00040986 (56):
- mnm-2 (Zinc finger protein mnm-2)
- elt-1 (GATA-type domain-containing protein;Transcription factor elt-1)
- swsn-7 (ARID domain-containing protein;SWI/SNF chromatin remodeling complex subunit swsn-7)
- nhr-171 (Nuclear receptor domain-containing protein)
- nhr-49 (NR LBD domain-containing protein;Nuclear hormone receptor family member nhr-49)
- myrf-2 (Myelin regulatory factor homolog 2, N-terminal)
- ama-1 (DNA-directed RNA polymerase II subunit RPB1)
- ceh-41 (Homeobox domain-containing protein)
- nhr-23 (Nuclear hormone receptor family member nhr-23)
- C50F7.5 (Basic proline-rich protein)
- egl-5 (Homeobox protein egl-5)
- nfyb-1 (Nuclear transcription factor Y subunit nfyb-1)
- ceh-6 (Homeobox protein ceh-6)
- sdz-28 (BTB domain-containing protein)
- glp-1 (glp-1/Notch intracellular domain)
- die-1 (C2H2-type domain-containing protein)
- ges-1 (Gut esterase 1)
- rbm-26 (C3H1-type domain-containing protein;RRM domain-containing protein)
- F21D5.9 (C2H2-type domain-containing protein)
- eor-1 (C2H2-type domain-containing protein;Zinc finger protein)
- gadr-1 (pseudo)
- mab-5 (Homeobox protein mab-5)
- tbx-8 (T-box transcription factor tbx-8)
- saeg-2 (Suppressor of activated egl-4 protein 2)
- madf-10 (MADF domain-containing protein)
- lin-39 (Homeobox protein lin-39)
- lin-26 (Transcription factor lin-26)
- tps-2 (Alpha,alpha-trehalose-phosphate synthase;Trehalose-6-phosphate phosphatase C-terminal domain-containing protein)
- pal-1 (Homeobox protein pal-1)
- R144.3 (C2H2-type domain-containing protein)
- cnd-1 (Neurogenic differentiation factor 1)
- dsl-1 (Delta-like protein dsl-1)
- nhr-68 (NR LBD domain-containing protein;Nuclear hormone receptor family member nhr-68)
- zip-8 (bZIP transcription factor 8)
- lsy-27 (Zinc finger protein lsy-27)
- sup-37 (C2H2-type domain-containing protein)
- pha-4 (Defective pharyngeal development protein 4)
- cdc-5L (Cell division cycle 5-like protein)
- ceh-43 (Homeobox domain-containing protein;Homeobox protein ceh-43)
- egl-27 (Egg-laying defective protein 27;GATA-type domain-containing protein)
- C25D7.10 (TPT domain-containing protein)
- ceh-21 (Homeobox protein ceh-21)
- ceh-16 (Homeobox protein engrailed-like ceh-16)
- moe-3 (CCCH-type zinc finger protein moe-3)
- ttx-3 (LIM/homeobox protein ttx-3)
- fkh-4 (Forkhead box protein fkh-4)
- attf-4 (AT hook-containing protein attf-4)
- elt-6 (Transcription factor elt-6)
- rad-54.L2 (Helicase ARIP4;Helicase ATP-binding domain-containing protein)
- cep-1 (Transcription factor cep-1)
- nhr-25 (Nuclear hormone receptor family member nhr-25)
- nhr-69 (Nuclear hormone receptor family member nhr-69)
- unc-130 (Forkhead box protein unc-130)
- alr-1 (Homeobox ARX homolog alr-1)
- pgp-3 (Multidrug resistance protein pgp-3)
- dhhc-10 (Palmitoyltransferase)
